Organism: Mus musculus
Source: miEAA, miRTarBase mature

microRNAs (1):
- mmu-miR-149-5p

microRNA set: Inpp5b
